Compounds and their targets, DrugCentral
Organism: Influenza A virus (A/chicken/Yogjakarta/BBVet-IX/2004(H5N1))

oseltamivir: Neuraminidase (Q2LFS1; pKi 8.31; enzyme)
zanamivir: Neuraminidase (Q2LFS1; pKi 9.4; enzyme)
